Lymphedema-Distichiasis Syndrome with Renal Disease and Diabetes Mellitus
Homo sapiens, Rat Genome Database disease ontology annotations

Identifier: DOID:9007294
Parent terms: is a lymphedema-distichiasis syndrome; is a kidney disease; is a diabetes mellitus
Evidence codes: IAGP association of genotype and phenotype

Genes annotated directly (1):
- FOXC2 (forkhead box C2): IAGP from ClinVar
